AEG40826
Homo sapiens, DGIdb

Targets (5):
- XIAP (X-linked inhibitor of apoptosis): inhibitor; TALC
- NAIP (NLR family apoptosis inhibitory protein): inhibitor; TALC
- BIRC2 (baculoviral IAP repeat containing 2): inhibitor; TALC
- BIRC3 (baculoviral IAP repeat containing 3): inhibitor; TALC
- BIRC6 (baculoviral IAP repeat containing 6): inhibitor; TALC
